response to isoquinoline alkaloid
Homo sapiens, Harmonizome dataset GO Biological Process Annotations

Any process that results in a change in state or activity of a cell or an organism (in terms of movement, secretion, enzyme production, gene expression, etc.) as a result of an isoquinoline alkaloid stimulus. An isoquinoline alkaloid is any member of a group of compounds with the heterocyclic ring structure of benzo(c)pyridine which is a structure characteristic of the group of opium alkaloids. (Gene Ontology, GO_0014072)

Link: http://amigo.geneontology.org/amigo/term/GO:0014072
Set type: biological process
Association: gene-biological process associations from curated gene annotations
Measurement: association by literature curation

Genes (26):
GNAO1 PPP5C FOSB TACR3 RELA PEA15 MDM2 DRD2 ADRA1B FOSL2 EDNRA OPRM1 DRD3 CNR1 NPFF EGR1 GRIN1 TACR1 SRR PPP1R9B TAC1 ADA PPP2R2A AIF1 PRKCE
PRKCG
